Disease: reticular dysgenesis-like severe combined immunodeficiency
Species: Homo sapiens
Database: GenCC gene-disease validity submissions
Identifier: MONDO:0975911

Genes (1):
- RAC2 (Rac family small GTPase 2): supportive (autosomal dominant, Orphanet) PMID:31919089
